# nuclear origin of replication recognition complex

Organism: Arabidopsis thaliana
Source: Gene Ontology annotations
Aspect: cellular component
Evidence codes: IBA biological aspect of ancestor; IEA electronic annotation

A multisubunit complex that is located at the replication origins of a chromosome in the nucleus.

Genes annotated directly (2):
- ORC6 (origin recognition complex protein 6): part of, IEA; IBA
- ORC3 (origin recognition complex subunit 3): part of, IEA; IBA

Genes annotated directly: part of, IBA (5):
- ORC1A (origin recognition complex 1)
- ORC1B (origin of replication complex 1B)
- ORC2 (origin recognition complex second largest subunit 2)
- ORC4 (origin recognition complex subunit 4)
- ORC5 (origin recognition complex protein 5)

Identifier: GO:0005664
Synonyms: eukaryotic ORC; nuclear ORC
Parent terms: is a origin recognition complex; is a nuclear protein-containing complex; part of nuclear chromosome
